Gene group: Estrogen related receptors (ESRR)
Species: Homo sapiens
Database: HGNC gene groups
Identifier: HGNC group 2078
Parent terms: subgroup of Nuclear hormone receptors (NR)

Members (3):
- ESRRA (estrogen related receptor alpha)
- ESRRB (estrogen related receptor beta)
- ESRRG (estrogen related receptor gamma)
